TG(20:1(11Z)/22:1(13Z)/20:1(11Z))
Homo sapiens, Harmonizome dataset HMDB Metabolites of Enzymes

Link: http://www.hmdb.ca/metabolites/HMDB50547
Set type: metabolite
Association: protein-metabolite associations by manual literature curation
Measurement: association by literature curation

Genes (34):
LIPG, LIPF, LIPA, MOGAT3, CPT1B, MOGAT2, APOE, MTTP, PNLIPRP2, PNPLA4, PNLIPRP1, DGAT2, PNPLA3, CES1, CD36, MOGAT1, LIPC, APOB, CPT1A, MGLL, CETP, P4HB, DGAT1, APOA1, APOA4,
CEL, CPT2, PLB1, LIPE, SLC27A1, PNLIP, LPL, APOA5, APOC3
